Organism: Homo sapiens
Source: Rat Genome Database disease ontology annotations
Evidence codes: IAGP association of genotype and phenotype

Genes annotated directly (1):
- NXN (nucleoredoxin): IAGP from OMIM; IAGP from ClinVar PMID:25741868; IAGP from ClinVar PMID:28492532; 1 more

Disease: autosomal recessive Robinow syndrome 2
A Robinow syndrome characterized bypostnatal mesomelic short stature and relative macrocephaly as well as dysmorphic facial features, including frontal bossing, hypertelorism, prominent eyes, wide short nose with anteverted nares, and triangular mouth that has material basis in homozygous or compound heterozygous mutation in the NXN gene on chromosome 17p13.
Identifier: DOID:0060974
Synonyms: NXN-RELATED CONDITION; RRS2
Parent terms: is a autosomal recessive disease; is a Robinow syndrome
